# Neurogenic arthropathy

Organism: Homo sapiens
Source: DisGeNET, all sources
Class: Disease or Syndrome

Score 0.1 to 0.3 (2):
NTRK1 ELP1

Score below 0.1, mostly text-mined (5):
BTF3P11 DHCR24 TNFRSF11B TNFSF11 TNFRSF11A

UMLS: C0003892
